Organism: Homo sapiens
Source: Enrichr library Azimuth 2023
Set type: marker genes of a cell type
Resource: https://azimuth.hubmapconsortium.org/

Genes (9):
- AGBL4 (AGBL carboxypeptidase 4)
- CAPS (calcyphosine)
- CFAP299 (cilia and flagella associated protein 299)
- DNAH12 (dynein axonemal heavy chain 12)
- DNAH9 (dynein axonemal heavy chain 9)
- LRRIQ1 (leucine rich repeats and IQ motif containing 1)
- RP11-56A10.1
- STK33 (serine/threonine kinase 33)
- TPPP3 (tubulin polymerization promoting protein family member 3)

Set: Fetal Development-L1-Ciliated Epithelial Cells
